endoplasmic reticulum tubular network
Rattus norvegicus, Gene Ontology annotations

A subcompartment of the endoplasmic reticulum consisting of tubules having membranes with high curvature in cross-section.

Identifier: GO:0071782
Synonyms: ER tubular network
Parent terms: is a endoplasmic reticulum subcompartment
Child terms with annotated genes: cortical endoplasmic reticulum (7); endoplasmic reticulum tubular network membrane (5)
Aspect: cellular component
Evidence codes: IBA biological aspect of ancestor; IEA electronic annotation; ISO sequence orthology; ISS sequence or structural similarity

Genes annotated directly (5):
- Arl6ip1 (ARL6 interacting reticulophagy regulator 1): is active in, IBA; ISO
- Lnpk (lunapark, ER junction formation factor): located in, IEA
- Parp16 (poly (ADP-ribose) polymerase family, member 16): is active in, IBA | located in, ISO
- Rnf41 (ring finger protein 41): is active in, IBA | located in, IEA; ISO
- Zfyve27 (zinc finger FYVE-type containing 27): is active in, IBA | located in, ISS; ISO

Genes annotated directly: located in, ISO (7):
- Atl3 (atlastin GTPase 3)
- Kpnb1 (karyopherin subunit beta 1)
- Rab18 (RAB18, member RAS oncogene family)
- Reep1 (receptor accessory protein 1)
- Retreg3 (reticulophagy regulator family member 3)
- Rtn4 (reticulon 4)
- Spast (spastin)

Genes annotated directly: located in, ISS; ISO (4):
Rab3gap1, Rab10, Reep5, Atl1

Genes annotated directly: is active in, IBA (5):
- Parp6 (poly (ADP-ribose) polymerase family, member 6)
- Reep3 (receptor accessory protein 3)
- Reep2 (receptor accessory protein 2)
- Parp8 (poly (ADP-ribose) polymerase family, member 8)
- Reep4 (receptor accessory protein 4)

Further genes annotated to more specific terms (8):
- Stimate (STIM activating enhancer)
- Stim1 (stromal interaction molecule 1)
- Osbpl8 (oxysterol binding protein-like 8)
- C2cd2l (C2CD2-like)
- Emd (emerin)
- Atl2 (atlastin GTPase 2)
- Tmem201 (transmembrane protein 201)
- Asph (aspartate-beta-hydroxylase)
